positive regulation of cell communication by electrical coupling involved in cardiac conduction (GO:1901846)
Homo sapiens, miEAA, GO Annotations indirect mature

microRNAs (17):
hsa-miR-148b-3p, hsa-miR-513a-3p, hsa-miR-501-3p, hsa-miR-7703, hsa-miR-4761-5p, hsa-miR-335-5p, hsa-miR-3606-3p, hsa-miR-491-3p, hsa-miR-498-5p, hsa-miR-6845-3p, hsa-miR-4639-3p, hsa-miR-1305, hsa-miR-513c-3p, hsa-miR-3974, hsa-miR-561-5p, hsa-miR-335-3p, hsa-miR-502-3p
